Organism: Macaca mulatta
Source: Gene Ontology annotations
Aspect: molecular function
Evidence codes: IEA electronic annotation

Genes annotated directly (3):
- ADIPOR1: enables, IEA
- ADIPOR2: enables, IEA
- CDH13 (cadherin 13): enables, IEA

GO term: adiponectin binding
Binding to adiponectin, a protein hormone produced by adipose tissue that modulates a number of metabolic processes, including glucose regulation and fatty acid catabolism.
Identifier: GO:0055100
Parent terms: is a protein binding; is a hormone binding
